glycolate metabolic process
Homo sapiens, Gene Ontology annotations

The chemical reactions and pathways involving glycolate, the anion of hydroxyethanoic acid (glycolic acid).

Identifier: GO:0009441
Synonyms: glycolate metabolism
Parent terms: is a monocarboxylic acid metabolic process; is a primary alcohol metabolic process
Child terms with annotated genes: glycolate biosynthetic process (1); glycolate catabolic process (1)
Aspect: biological process
Evidence codes: TAS traceable author statement

Genes annotated directly (1):
- IGF1 (insulin like growth factor 1): involved in, TAS PMID:10448861

Further genes annotated to more specific terms (2):
PARK7 HAO1
